GO term: cardiac muscle tissue regeneration
Species: Bos taurus
Database: Gene Ontology annotations
Description: The regrowth of cardiac muscle tissue to repair injured or damaged muscle fibers in the postnatal stage.
Identifier: GO:0061026
Parent terms: is a tissue regeneration
Aspect: biological process
Evidence codes: IEA electronic annotation

Genes annotated directly (2):
- GATA4 (GATA binding protein 4): involved in, IEA
- YAP1 (Yes1 associated transcriptional regulator): involved in, IEA
